Organism: Homo sapiens
Source: ChEA3 tissue library, osteoblast
Content: genes co-expressed with the factor in samples of this tissue

Co-expressed genes (300):
ZSCAN30, AMT, CCDC180, ZNF846, ZNF83, DRC3, HYDIN2, DNAH10, ZNF333, ZNF397, ARHGEF37, ARHGAP28, ZDHHC15, ZNF37A, SENP7, CD180, ZNF662, ZFP90, ZNF225, KRT16P3, ZNF44, ZNF529, CAMK1D, USP25, BMPR1A,
ZNF667, NBPF12, LRP2, RP11-726G1.1, IFT80, NPIPB4, ADAMTS10, UBE2Q2P2, ZNF621, CYP4X1, CARF, AF011889.5, VPS13A, HYDIN, SESTD1, FAM13B, PCDHGA6, ZNF224, KCNT1, PEAK1, RNPC3, SERAC1, SESN3, PARP6, BCLAF3,
RP11-848P1.9, POLN, SCART1, DOP1A, PALM, RSKR, MYCBPAP, RIMKLB, FAT2, ZNF559, ZNF655, MACROD2, ZNF347, ACOX2, ULK2, CCDC162P, GOLGA6L5P, NPR1, ZNF37BP, TCTN1, PLCL1, THBS2, ZNF471, TTBK2, SPPL2A,
ZNF567, ZNF527, ZNF334, N4BP2L2, NFX1, ZNF577, ZNF10, PEX1, ZFP3, ACAD11, CCPG1, FAM227A, NEK1, TMEM67, MFAP5, MR1, ZNF154, KCNB1, RALGAPA1, PLXDC2, RIMS3, PLEKHG4, OR2A9P, KRT16, ZNF135,
KIAA1671, FHL1, BMS1P1, SLC25A27, FBXW2, ZNF585B, CCDC144A, ZNF345, ZNF606, KANSL3, SUPT7L, DDHD2, ABI2, AMY2B, LATS1, PGAP1, SH3YL1, AMD1P4, CYP2C9, SPIN3, RCOR3, RP11-44F14.1, EPHA1, ZNF546, GLIS2,
ZMAT3, IFITM10, LRCH3, UBE2Q2P1, SLC4A4, ZNF583, ZNF181, COL8A2, UBN2, CSAD, RP11-15G8.1, LRRC49, HERC2P9, OGA, ZNF441, TNS4, TMEM106B, FGF7, SLC30A4, GOLM2, FNBP4, DGKA, ALG13, FAM169BP, GALNT1,
OR2C3, PDE5A, LRRC37BP1, FGF14, GTF2IRD2B, GAB1, TREX2, GTF2IRD2, LRRC37A3, PTGIS, ADD3, ZNF549, NAALADL2, PRKN, CLN5, SLC12A1, ZNF571, ZNF677, HCG9P5, PHKB, FAM20B, SSBP2, IL1RAP, ZNF470, C1orf141,
ZDHHC17, DCAF8, GOLGA8B, ZC3H12B, LRRC27, FBN1, RP11-295P9.13, ZNF611, ATOSA, DCAF17, SMIM14, RP11-574M7.1, RNF103, TAPT1, SIPA1L1, TGFBR1, SCAND2P, MYH3, CRISPLD1, UBXN2B, SENP6, OGT, TTC21A, RYR3, STX7,
RBM5, RP4-800G7.2, ZFP14, CCDC144BP, ARHGEF35, HERC2P2, ZNF605, TBC1D3P5, CYP2B7P, COL14A1, ZNF660, ZNF615, SREK1, SEL1L, EXOC6B, ZNF234, MANSC1, RCAN2, CLIP4, SLC38A2, DDR2, ZNF302, LGSN, ZNF558, CDH1,
RABL2A, DMTF1, SAMD9L, PPIEL, NCBP3, ZNF875, NEO1, ECM2, ARMC10, LILRB4, CACNB4, DENND2C, SOS2, CYP2E1, PSD2, FAM120C, SIAH1, ZNF844, DMGDH, PPIP5K1, VPS13B, SLC30A1, ABO, RP11-141C7.2, KRT16P6,
STAG3L5P, NRIP2, LANCL1, EFCAB6, SEC31B, ZFP28, DPYSL3, PTPRM, FBXL17, BTBD19, SYBU, FHDC1, MEGF6, POGZ, CTD-2623N2.3, MPDZ, ZNF641, ZMYM6, PCDHB13, RP11-219A15.1, LIMA1, ZBTB37, ARVCF, CRY2, KIF3A,
TCEA1, PCDHB11, ZNF664, NHLRC2, PREPL, ELMOD3, CFP, PTPRVP, KCTD19, C1orf146, TPTE2P5, ARHGAP32, PLCE1, RIMS4, RP11-949J7.8, ANKRD6, ZNF33A, NUTM2D, BCKDHB, MDM4, TUT4, UPK3B, EFHC1, CATSPERE, FOXC1

Transcription factor: KLF8 (KLF transcription factor 8)
